Transcription factor: AIRE (autoimmune regulator)
Species: Homo sapiens
Database: ChEA3 tissue library, all tissues
Content: genes co-expressed with the factor in samples of this tissue

Co-expressed genes (300):
TGS1, PEX14, FCRL6, RPL29P11, ZNF321P, NDUFA3, FAAP24, RP11-613F7.1, OR10AD1, IARS2P1, NAA38, SLC35D2, LYRM4, XKR5, LAIR2, SLC12A3, TSLIG3C, WASHC2EP, TMEM266, ZNF483, MTREX, KCNMB1, F2RL3, AC079834.1, RP5-1120P11.4,
CFL1P1, RP11-159H22.1, IL18BP, HSPA8P9, RP11-346I3.2, HSD17B1P1, AC068522.4, CACNA2D2, ING4, MTFMT, RP11-15G8.1, CSTL1, CTC-539A10.7, LRRC74B, LY6G5B, UQCRHL, C3orf62, RABEPK, CYCSP10, RPL7AP34, DNAH17, RASSF9, RP11-286N22.8, TRIM73, LIPC,
FTLP14, IL12RB1, C2orf92, TRIM6, AK9, TBX21, OR7D2, RPL7AP6, GIPR, C9orf85, HCAR1, E2F3P2, TRAPPC6B, RP13-15M17.1, IL17RE, TMPRSS11B, ERN2, AP006285.1, AP006285.2, ZNF557, TCF23, MYO15A, HTN3, SPATA6L, ZNF382,
NCMAP, AC000367.1, SLC25A45, CTD-2521M24.4, MKRN9P, CFAP221, SLC25A21, ATP6V0A4, CX3CR1, RPL21P106, CABP4, TLCD2, GLIPR1L2, SLC68A1, RP11-229P13.2, FAM221A, DDX50P1, NUGGC, YWHAQP5, P2RX5-TAX1BP3, OR4A14P, ZNF99, SYNE4, ATG9B, STRC,
AK7, KIRREL3, CFAP92, ZNF665, RP3-499B10.3, RP11-680E19.1, RPL29P33, ZNF713, SPATA4, SNAPC1, CTD-3092A11.1, RP11-347C12.3, DNAJB13, CTD-2192J16.15, ZBTB8B, NANOGP1, FAM227B, CSNK1A1P1, RP11-58E21.1, KCNG4, PSPN, USHBP1, IZUMO2, KCNJ14, NR1I3,
C2orf81, AP4S1, PANO1, MORN3, TTC22, ST3GAL2, SULT1C4, DAAM1, PDZD7, ZNF716, FAM227A, ZNF662, SLC26A8, RP5-1000K24.2, CLLU1, RP11-339B9.1, RP11-617J18.1, HTRA4, PCDHB1, CH507-9B2.2, LMBRD1, ASPA, NPFFR1, AC156455.2, EFCAB6,
PKD1L2, FBXO48, CA5A, GABPB2, OLA1P3, MILR1, EYS, FAM76A, AC016712.1, AL354828.2, PRXL2C, RP11-804M7.1, ZNF793, MCF2L2, MARVELD2, ZNF568, VRK3, SMIM31, C5AR2, CTC-281F24.3, SNRNP35, OPRD1, ARPIN, SGK3, TBXA2R,
CNR2, GIMAP4, VAV1, PDE6A, RP11-2I17.1, IPO5P1, MPV17L, KCNV1, HYPK, PRSS27, EIF1AD, TMEM213, RP11-307A17.2, STPG1, C1orf167, PNLIPP1, TEX35, ZNF726, BCAS4, ABCB9, RP11-74M13.4, ATP6V0D2, ZNF891, HRH4, BTBD18,
POU5F2, AGBL4, BEST1, TMEM68, ANKRD45, TSPAN10, SLC36A2, ACOXL, KLC3, JAGN1, CA5B, OTOA, CHST12, CCDC30, FADS6, CTC-543D15.1, AC009967.3, CBFA2T2, FOXL2NB, USP8, LRRC34, MOGAT3, POLN, PDCD6IPP2, RP11-515E23.1,
IL24, GSTO2, WBP2NL, ZBTB8A, CCDC38, SLC29A4, KRTAP9-6, CCDC122, RP11-820K3.3, DPRXP3, RP11-460G11.2, RP11-111M22.2, RP11-507M3.1, AC025335.1, AP002962.1, SPIRE2, ZNF843, SAG, LA16C-431H6.6, SHISAL2A, NKAP, RP11-586D19.1, KB-1980E6.2, CERS5, FBXO27,
TADA2A, RP11-453N18.1, CFAP97D1, DLEU1, ZNF500, RBM41, SRD5A1, ACBD7, TPK1, TFAP4, ANKLE1, ZNF19, PDE4C, LRMDA, TMC4, RP11-567M21.3, CCDC163, OTUD7B, ZC3H4, ZC3H11D, AL353898.1, SEC22B, VENTXP4, LLGL1, STOML1,
SPATA21, ZNF556, KANK3, ZNF37CP, TP53RK, C6orf132, RP11-217O12.1, SCART1, NEK8, EIF3EP2, APOBEC3D, R3HDM2, NDE1P2, FMR1NB, CCNB3P1, PIF1, TCAF2, SAR1B, ODAPH, CTD-2206N4.4, DOCK8-AS1, SNAPC5P1, ZNF16, GSTT4, APOOL
